Organism: Homo sapiens
Source: miEAA, NPInter mature

microRNAs (32):
- hsa-miR-101-3p
- hsa-miR-1283
- hsa-miR-1306-3p
- hsa-miR-132-3p
- hsa-miR-136-3p
- hsa-miR-155-3p
- hsa-miR-2110
- hsa-miR-212-3p
- hsa-miR-212-5p
- hsa-miR-3151-5p
- hsa-miR-3153
- hsa-miR-326
- hsa-miR-330-3p
- hsa-miR-4314
- hsa-miR-486-3p
- hsa-miR-499a-3p
- hsa-miR-548a-5p
- hsa-miR-548b-3p
- hsa-miR-548c-3p
- hsa-miR-548d-3p
- hsa-miR-548h-5p
- hsa-miR-548i
- hsa-miR-548j-5p
- hsa-miR-548w
- hsa-miR-559
- hsa-miR-603
- hsa-miR-622
- hsa-miR-629-3p
- hsa-miR-640
- hsa-miR-6884-5p
- hsa-miR-92a-2-5p
- hsa-miR-942-5p

microRNA set: GTPBP2
